Organism: Homo sapiens
Source: ChEA3 tissue library, muscle
Content: genes co-expressed with the factor in samples of this tissue

Co-expressed genes (300):
BEND4, RP5-862P8.2, DMBX1, SFTA3, NKX2-1, CALCB, FANCD2, MNX1, ZIC5, E2F2, GSTM3P1, CDC7, RAB6D, DLX4, FANCI, ANKRD34B, PRSS16, IRS4, EXO1, CKMT1B, RP6-24A23.6, SPDYC, CARMIL3, RBM11, RPS2,
CDT1, BARHL2, MAP7D2, LMX1B, HMX2, FOXB1, CDC25A, BLM, RP11-746P2.3, NKX2-2, HOXD13, SEPTIN3, SCML2, FANCA, FOXG1, CKMT1A, NUP210, PRSS30P, ATAD5, MYBL2, RFC5, NCAPG2, GLA, NUP205, RAD54L,
TICRR, ZIC2, PLAC1, HOXD10, CAMKV, NCAPD3, RADX, RNF138, CSNK1E, LARGE2, GLB1L2, NKX2-8, DDX12P, POLE, DTL, USP1, RFC2, EME1, CDC6, SMC1A, PAX9, PDX1, E2F6P4, HEY1, TIMELESS,
MAD2L1, POM121L2, UTF1, CDC45, CBY2, GFI1, ZIC3, RNASEH2A, RBBP4, CRYGD, FOXC1, BARX2, DDX11, MCM10, PMAIP1, HMX1, PRDM13, RAD51AP1, CNPY1, SLAIN1, MCM4, DHFR, GINS1, CASP2, HELLS,
TROAP, HOXB9, SP9, HACD3, HAUS6, NMU, MMD2, TTF2, MAPK8IP2, ZWINT, KNTC1, TCOF1, RPS4X, RFC3, CDK2, CHTF18, MAP7, MCM3, RP11-599J14.2, SLITRK5, RHBDL3, AGK, RP11-22B23.1, RDM1, CDCA7,
HDAC1, NUP62CL, RP11-819M15.2, AP000936.1, LIG1, ERO1B, ASF1B, PARP1, MYO3A, BEX5, MCM2, RECQL4, EEF1G, SYCP2L, HMGN1, NKX2-4, MCM7, DMC1, GNG4, ESPL1, PYGL, PRC1, TESMIN, NHLH2, FOXRED2,
BCOR, ARF1, RFC4, NEMP1, LBR, CD19, RPL4, RPL7A, TP73, RUMY4, COCH, CDCA5, H2BW1, MAGEB18, HNRNPA1, BRCA1, FBXO5, DONSON, SMIM45, IPO9, ZGRF1, RAC3, FOXM1, TUBBP5, P2RX2,
VHL, NUSAP1, ARHGEF39, HOOK1, SCML1, GTPBP3, NCAPH, DSN1, DFFA, ITPRIPL1, ARHGAP19, MRE11, PASK, KIF5A, GRID2IP, ALG6, MSH6, YWHAE, SYNGR4, RAB39A, HMGN2, PKMYT1, UPF3B, DCLRE1A, RRP1B,
GLO1, CDK1, OTOP2, ONECUT2, RUMY2, DUSP9, IQGAP3, MZT1, MIS18A, PLCH1, NR2E1, PHGDH, TEX15, DARS2, CEP135, TMEM106C, FANCG, MCOLN3, COL6A4P1, RPL7L1, NUP133, PRR14, CENPH, POLD1, CNOT6,
BRIP1, RRM2P3, RAB11FIP4, KRT222, NKX1-2, EN2, ASNS, ERCC6L, SLC27A2, YARS1, CCSAP, ZBTB33, PCNA, AGGF1P2, SNX10, AURKB, SFXN1, EDARADD, IFT56, FOXI3, CLPSL2, RUMY1, SLC35B4, KLRG2, RBBP7,
SMC4, RAB6C, POU4F1, PSIP1, PKN3, FIRRM, PLCXD1, FIGNL1, DIS3, RPL36A, SLC25A35, SASS6, ACAD11, JAKMIP1, RHPN1, H1-0, AC007919.18, KCNG3, SMARCD1, CENPU, SERBP1, PAICS, PCLO, NEIL3, NUF2,
TOMM20, MCM6, CHEK1, MDC1, NEK2, CYP4F32P, HOXB13, KIF22, PHF6, TONSL, POLA2, LRCH2, CPSF1P1, FLT3, GOLGA8K, CBS, JPT2, E2F1, ANKRD18A, ATP12A, SRP9, GTSE1, USH1G, SHTN1, GDI1

Transcription factor: MYT1 (myelin transcription factor 1)
